Organism: Arabidopsis thaliana
Source: Gene Ontology annotations
Aspect: biological process
Evidence codes: IBA biological aspect of ancestor; IDA direct assay; IGI genetic interaction; IMP mutant phenotype

Genes annotated directly (10):
- AT1G77220 (organic solute transporter ostalpha protein (DUF300)): acts upstream of or within, IGI with LAZ1 PMID:29288738 | involved in, IBA
- AT1G23070 (organic solute transporter ostalpha protein (DUF300)): involved in, IBA
- BZS1 (B-box zinc finger family protein): involved in, IDA PMID:22535582
- BIN2 (Protein kinase superfamily protein): involved in, IMP PMID:28575660
- SBI1 (Leucine carboxyl methyltransferase): involved in, IDA PMID:21558554
- LAZ1 (organic solute transporter ostalpha protein (DUF300)): acts upstream of or within, IGI with AT1G77220 PMID:29288738 | involved in, IBA
- AT2G41870 (Remorin family protein): involved in, IBA
- AT1G13460 (Protein phosphatase 2A regulatory B subunit family protein): involved in, IDA PMID:26517938
- AT3G57540 (Remorin family protein): involved in, IBA
- AT3G21650 (Protein phosphatase 2A regulatory B subunit family protein): involved in, IDA PMID:26517938

GO term: negative regulation of brassinosteroid mediated signaling pathway
Any process that stops, prevents or reduces the frequency, rate or extent of brassinosteroid mediated signaling pathway.
Identifier: GO:1900458
Synonyms: down regulation of brassinosteroid mediated signaling pathway; down regulation of brassinosteroid mediated signalling; down-regulation of brassinosteroid mediated signaling pathway; down-regulation of brassinosteroid mediated signalling; downregulation of brassinosteroid mediated signaling pathway; downregulation of brassinosteroid mediated signalling
Parent terms: is a negative regulation of signal transduction; is a regulation of brassinosteroid mediated signaling pathway
Regulates: negatively regulates brassinosteroid mediated signaling pathway
